Phenotype: abnormal muscle fiber mitochondrial morphology
Species: Mus musculus
Database: Mouse Genome Informatics, Mammalian Phenotype annotations of single-gene genotypes
Description: any structural anomaly of the semiautonomous, self replicating organelles in muscle fibers
Identifier: MP:0014342
Synonyms: abnormal muscle fiber mitochondrion morphology; abnormal muscle fibre mitochondria morphology
Parent terms: is a abnormal muscle fiber morphology; is a abnormal mitochondrial morphology
Child terms with annotated genes: abnormal myocardial fiber mitochondrial morphology (15); abnormal skeletal muscle fiber mitochondrial morphology (15); decreased muscle fiber mitochondrial DNA content (8); increased muscle fiber mitochondrial DNA content (3); abnormal fetal cardiomyocyte mitochondrial morphology (6)

Genes whose perturbation gives this phenotype (2):
- Immt (inner membrane protein, mitochondrial): Immt<Gt(AW0256)Wtsi>/Immt<+> PMID:36974636
- Mrtfa (myocardin related transcription factor A): Mrtfa<tm1Swm>/Mrtfa<tm1Swm> PMID:16847333

Further genes annotated to more specific terms (36):
Aars1 Adgrg6 Ano5 Atpaf1 b2b635Clo Cacna1s Capn3 Cav2 Cdk5rap1 Chchd10 Cmtm3 Des Dguok Dnm1l Dst Hexim1 Micu2 Mpv17 Mterf2 Mtm1 Mto1 Opa1 Pnpla2 Pparg Ppargc1b
Pptc7 Pten Ryr1 Ryr2 Serac1 Slc8a1 Stim1 Sucla2 Tecrl Tk2 Vdac3
